# tRNA (guanine(26)-N2)-dimethyltransferase activity

Organism: Drosophila melanogaster
Source: Gene Ontology annotations
Aspect: molecular function
Evidence codes: IBA biological aspect of ancestor; IEA electronic annotation; IMP mutant phenotype

Catalysis of the reaction:guanosine(26) in tRNA + 2 S-adenosyl-L-methionine = 2 H+ + N(2)-dimethylguanosine(26) in tRNA + 2 S-adenosyl-L-homocysteine.

Genes annotated directly (1):
- Trm1 (tRNA methyltransferase 1): enables, IMP PMID:33253256; IEA; IBA

Identifier: GO:0160104
Synonyms: tRNA (guanine(26)-N(2))-dimethyltransferase activity; tRNA (guanosine(26)-N(2))-dimethyltransferase activity; tRNA (m(2)2G26)dimethyltransferase
Parent terms: is a N-methyltransferase activity; is a tRNA (guanine) methyltransferase activity
